GO term: negative chemotaxis
Species: Mus musculus
Database: Gene Ontology annotations
Description: The directed movement of a motile cell or organism towards a lower concentration of a chemical.
Identifier: GO:0050919
Synonyms: chemoaversion; chemorepulsion
Parent terms: is a chemotaxis
Child terms with annotated genes: chemorepulsion involved in postnatal olfactory bulb interneuron migration (2); chemorepulsion involved in interneuron migration from the subpallium to the cortex (2); chemorepulsion of axon (5)
Aspect: biological process
Evidence codes: IBA biological aspect of ancestor; IDA direct assay; IEA electronic annotation; IGI genetic interaction; IMP mutant phenotype; ISO sequence orthology; ISS sequence or structural similarity

Genes annotated directly (10):
- Plxna3 (plexin A3): acts upstream of or within, IGI with Sema3a (occurs in dorsal root ganglion) PMID:11683995; IGI with Sema3a (occurs in cervical ganglion) PMID:11683995; IGI with Sema3f (occurs in dorsal root ganglion) PMID:11683995; IGI with Sema3f (occurs in cervical ganglion) PMID:11683995 | involved in, IEA
- Sema3a (sema domain, immunoglobulin domain (Ig), short basic domain, secreted, (semaphorin) 3A): acts upstream of or within, IGI with Plxna3 (occurs in dorsal root ganglion) PMID:11683995; IGI with Plxna3 (occurs in cervical ganglion) PMID:11683995 | involved in, IBA
- Pdgfa (platelet derived growth factor, alpha): involved in, ISS; IEA; ISO
- Slit3 (slit guidance ligand 3): involved in, IBA; IEA; ISO
- Ryk (receptor-like tyrosine kinase): acts upstream of or within, IGI with Wnt5a (occurs in cerebral cortex) PMID:16723543
- Slit2 (slit guidance ligand 2): acts upstream of or within, IMP PMID:12097499; IMP PMID:14960623 | involved in, IBA; IEA; ISO
- Sema3f (sema domain, immunoglobulin domain (Ig), short basic domain, secreted, (semaphorin) 3F): acts upstream of or within, IGI with Plxna3 (occurs in cervical ganglion) PMID:11683995; IDA (occurs in trunk mesenchyme derived from neural crest) PMID:16319111; IGI with Nrp2 (occurs in trunk mesenchyme derived from neural crest) PMID:16319111 | involved in, IBA
- Nrp2 (neuropilin 2): acts upstream of or within, IMP (occurs in sympathetic ganglion) PMID:15814794; IGI with Sema3f (occurs in trunk mesenchyme derived from neural crest) PMID:16319111
- Wnt5a (WNT family member 5A): acts upstream of or within, IGI with Ryk (occurs in cerebral cortex) PMID:16723543
- Slit1 (slit guidance ligand 1): acts upstream of or within, IMP PMID:12097499 | involved in, IBA; IEA; ISO

Genes annotated directly: involved in, IEA (12):
- Sema6c (sema domain, transmembrane domain (TM), and cytoplasmic domain, (semaphorin) 6C)
- Sema6a (sema domain, transmembrane domain (TM), and cytoplasmic domain, (semaphorin) 6A)
- Flrt2 (fibronectin leucine rich transmembrane protein 2)
- Dpp4 (dipeptidylpeptidase 4)
- Sema5a (sema domain, seven thrombospondin repeats (type 1 and type 1-like), transmembrane domain (TM) and short cytoplasmic domain, (semaphorin) 5A)
- Efna5 (ephrin A5)
- Plxna4 (plexin A4)
- Flrt3 (fibronectin leucine rich transmembrane protein 3)
- Epha7 (Eph receptor A7)
- Sema6b (sema domain, transmembrane domain (TM), and cytoplasmic domain, (semaphorin) 6B)
- Sema5b (sema domain, seven thrombospondin repeats (type 1 and type 1-like), transmembrane domain (TM) and short cytoplasmic domain, (semaphorin) 5B)
- Sema6d (sema domain, transmembrane domain (TM), and cytoplasmic domain, (semaphorin) 6D)

Genes annotated directly: involved in, IBA (16):
- Sema3e (sema domain, immunoglobulin domain (Ig), short basic domain, secreted, (semaphorin) 3E)
- Rtn4r (reticulon 4 receptor)
- Sema3c (sema domain, immunoglobulin domain (Ig), short basic domain, secreted, (semaphorin) 3C)
- Lgr4 (leucine-rich repeat-containing G protein-coupled receptor 4)
- Sema3d (sema domain, immunoglobulin domain (Ig), short basic domain, secreted, (semaphorin) 3D)
- Sema4a (sema domain, immunoglobulin domain (Ig), transmembrane domain (TM) and short cytoplasmic domain, (semaphorin) 4A)
- Sema4c (sema domain, immunoglobulin domain (Ig), transmembrane domain (TM) and short cytoplasmic domain, (semaphorin) 4C)
- Igfals (insulin-like growth factor binding protein, acid labile subunit)
- Sema4f (sema domain, immunoglobulin domain (Ig), TM domain, and short cytoplasmic domain)
- Sema3g (sema domain, immunoglobulin domain (Ig), short basic domain, secreted, (semaphorin) 3G)
- Sema4d (sema domain, immunoglobulin domain (Ig), transmembrane domain (TM) and short cytoplasmic domain, (semaphorin) 4D)
- Sema3b (sema domain, immunoglobulin domain (Ig), short basic domain, secreted, (semaphorin) 3B)
- Sema4b (sema domain, immunoglobulin domain (Ig), transmembrane domain (TM) and short cytoplasmic domain, (semaphorin) 4B)
- Sema7a (sema domain, immunoglobulin domain (Ig), and GPI membrane anchor, (semaphorin) 7A)
- Sema4g (sema domain, immunoglobulin domain (Ig), transmembrane domain (TM) and short cytoplasmic domain, (semaphorin) 4G)
- Rtn4rl1 (reticulon 4 receptor-like 1)

Genes annotated directly: involved in, IEA; ISO (4):
Apoa1 Itgav Itgb3 Rhoa

Further genes annotated to more specific terms (5):
Nrg1, Nrg3, Ntn1, Robo1, Unc5c
